Organism: Sus scrofa
Source: Gene Ontology annotations
Aspect: biological process
Evidence codes: IEA electronic annotation

Genes annotated directly (1):
- TEX11 (testis expressed 11): involved in, IEA

GO term: meiotic gene conversion
The cell cycle process in which genetic information is transferred from one helix to another. It often occurs in association with general genetic recombination events, and is believed to be a straightforward consequence of the mechanisms of general recombination and DNA repair. For example, meiosis might yield three copies of the maternal version of an allele and only one copy of the paternal allele, indicating that one of the two copies of the paternal allele has been changed to a copy of the maternal allele.
Identifier: GO:0006311
Synonyms: gene conversion without reciprocal crossover
Parent terms: is a gene conversion; is a meiosis I cell cycle process
